Organism: Rattus norvegicus
Source: Alliance of Genome Resources disease annotations
Evidence codes: IEA electronic annotation

Associated genes (1):
- Megf8 (multiple EGF-like-domains 8): implicated via orthology, IEA based on Megf8 (Mmu), megf8 (Dre)

Further genes annotated to more specific terms (1):
Rab23

Disease: Carpenter syndrome
An acrocephalosyndactylia characterized by craniosynostosis, acrocephaly, obesity, syndactyly and polydactyly.
Identifier: DOID:0060234
Synonyms: ACPS 2; ACPS II; acrocephalopolysyndactyly type 2; acrocephalopolysyndactyly type II
Parent terms: is a acrocephalosyndactylia; is a syndrome
Child terms with annotated genes: Carpenter syndrome 1 (1); Carpenter syndrome 2 (1)
